# ACTR8

Organism: Homo sapiens
Source: Harmonizome dataset Pathway Commons Protein-Protein Interactions
Set type: interacting protein
Association: protein-protein associations from low-throughput or high-throughput protein-protein interaction data
Measurement: association by data aggregation

ARP8 actin-related protein 8 homolog (yeast).  (NCBI Entrez Gene Database, 93973)

Genes (64):
PSMA3, ADRM1, PSMA1, TFPT, EPC1, MORF4L2, PSMA5, UCHL5, BRD8, BMPR2, PSMD6, PSMD13, INO80C, ZNHIT1, RUVBL2, PSMB5, PSMC1, PSMC3, INO80E, NRF1, PSMC5, PSMC2, PSMD4, UBC, PSMB4,
PSMB2, ACTB, PSMD7, NFRKB, SRCAP, ACTL6A, TRRAP, RUVBL1, INO80B, PSMD2, PSMA4, ING3, VPS72, MEAF6, INO80, DMAP1, PSMB6, MRGBP, PSMC4, INO80D, YEATS4, MCRS1, PSMA2, PSMD14, PSMD11,
PSMD8, ACTR5, PSMD3, PSMA7, PSMA6, MORF4L1, PSMD1, PSMB1, YY1, PSMD12, EP400, KAT5, PSMC6, ACTR6

Link: http://www.ncbi.nlm.nih.gov/gene/93973
